GO term: Atg12-Atg5-Atg16 complex
Species: Drosophila melanogaster
Database: Gene Ontology annotations
Description: A protein complex required for the expansion of the autophagosomal membrane. In budding yeast, this complex consists of Atg12p, Atg5p and Atg16p.
Identifier: GO:0034274
Parent terms: is a transferase complex; part of cytoplasm
Aspect: cellular component
Evidence codes: IBA biological aspect of ancestor; ISS sequence or structural similarity; NAS non-traceable author statement

Genes annotated directly (3):
- Atg5 (Autophagy-related 5): part of, NAS PMID:20798940; ISS; IBA
- Atg16 (Autophagy-related 16): part of, NAS PMID:20798940; ISS; IBA
- Atg12 (Autophagy-related 12): part of, NAS PMID:20798940; ISS; IBA
